Relations of Homo sapiens AIP in MSigDB transcription factor motif sets, through Pathway Commons

AIP has its expression controlled by ELK1; MAZ; NRF1; SP1; YY1.